Set: L1CAM interactions
Species: Homo sapiens
Database: Harmonizome dataset Reactome Pathways 2024
Link: https://reactome.org/PathwayBrowser/#/R-HSA-373760
Set type: pathway
Association: protein-pathway associations from curated pathways
Measurement: association by literature curation

Genes (120):
CNTN6, CNTN2, SRC, AP2A1, ITGA9, TUBA4A, FGFR1, SCN2A, AP2S1, SCN11A, LAMC1, TUBB1, SH3GL2, CSNK2A2, TUBA1A, RPS6KA3, NCAM1, MAP2K1, TUBA1B, CHL1, RDX, KIF4A, SCN1A, ITGA10, CNTN1,
ITGA2B, ITGB1, SPTAN1, TUBAL3, SPTA1, CSNK2B, SCN4B, DCX, ITGAV, TUBA3E, SCN3B, SPTB, TUBB8, SCN3A, RANBP9, RPS6KA5, AP2B1, ALCAM, MAP2K2, NUMB, ITGB3, TUBA8, EGFR, ITGA1, MAPK3,
SCN10A, SPTBN1, SHTN1, RPS6KA2, SCN9A, TUBB8B, AP2M1, L1CAM, KCNQ3, TUBA3C, MAPK1, SCN2B, ANK3, DPYSL2, DNM3, ANK1, SDCBP, RPS6KA1, DNM2, ACTG1, CD24, EZR, ITGA2, VAV2, TUBA1C,
TUBB4A, SCN1B, HSPA8, ITGA5, LAMA1, LAMB1, AP2A2, ACTB, SCN5A, KIF4B, CSNK2A1, GAP43, DLG4, SCN4A, MSN, TUBB2B, CLTA, SPTBN5, TUBA4B, TUBB4B, RPS6KA6, DLG3, TUBB6, NRCAM, SPTBN2,
SCN7A, CLTC, SPTBN4, RPS6KA4, PAK1, NRP1, DLG1, TUBB2A, CNTNAP1, TUBB3, EPHB2, SCN8A, RAC1, NRP2, DNM1, LYPLA2, NFASC, NCAN, KCNQ2, ANK2
